Organism: Homo sapiens
Source: Harmonizome dataset InterPro Predicted Protein Domain Annotations
Set type: protein domain
Association: protein-protein domain associations by sequence similarity to domain signatures
Measurement: association by computational motif search

Genes (14):
EPHA1, EPHA10, EPHA2, EPHA3, EPHA4, EPHA5, EPHA6, EPHA7, EPHA8, EPHB1, EPHB2, EPHB3, EPHB4, EPHB6

Gene list: Ephrin receptor type-A /type-B
Link: https://www.ebi.ac.uk/interpro/entry/IPR016257
